hereditary nonpolyposis colorectal cancer type 4
Caenorhabditis elegans, Alliance of Genome Resources disease annotations

A Lynch syndrome that has material basis in heterozygous mutation in the PMS2 gene on chromosome 7p22.

Identifier: DOID:0070275
Synonyms: HNPCC4; LYNCH4; Lynch syndrome 4
Parent terms: is a Lynch syndrome
Evidence codes: IEA electronic annotation

Associated genes (1):
- pms-2 (Mismatch repair endonuclease PMS2): implicated via orthology, IEA based on PMS2 (Hsa)
